Organism: Mus musculus
Source: Mouse Genome Informatics, Mammalian Phenotype annotations of single-gene genotypes

Genes whose perturbation gives this phenotype (4):
- Crbn (cereblon): Crbn<tm1.1Ble>/Crbn<tm1.1Ble> PMID:30064974
- Lrfn2 (leucine rich repeat and fibronectin type III domain containing 2): Lrfn2<tm1.1Jaru>/Lrfn2<tm1.1Jaru> PMID:33481887
- Son (Son DNA binding protein): Son<em1.1Bcgen>/Son<+> PMID:38290089
- Zfand2b (zinc finger, AN1 type domain 2B): Zfand2b<tm1Otin>/Zfand2b<tm1Otin> PMID:26692333

Further genes annotated to more specific terms (94):
- Spred2 (sprouty-related EVH1 domain containing 2)
- Tcim (transcriptional and immune response regulator)
- Ly6a (lymphocyte antigen 6 family member A)
- Abcg5 (ATP binding cassette subfamily G member 5)
- Asxl1 (ASXL transcriptional regulator 1)
- Myh9 (myosin, heavy polypeptide 9, non-muscle)
- Gata1 (GATA binding protein 1)
- Fanci (Fanconi anemia, complementation group I)
- Pstpip2 (proline-serine-threonine phosphatase-interacting protein 2)
- Cblif (cobalamin binding intrinsic factor)
- t (t-complex)
- Agbl4 (ATP/GTP binding protein-like 4)
- Gp1ba (glycoprotein 1b, alpha polypeptide)
- Pik3c2a (phosphatidylinositol-4-phosphate 3-kinase catalytic subunit type 2 alpha)
- Fli1 (Fli1 proto-oncogene, ETS transcription factor)
- Ercc1 (excision repair cross-complementing rodent repair deficiency, complementation group 1)
- S1pr4 (sphingosine-1-phosphate receptor 4)
- Fut7 (fucosyltransferase 7)
- Mmp9 (matrix metallopeptidase 9)
- Crebbp (CREB binding protein)
- Esr2 (estrogen receptor 2 (beta))
- Pip5k1c (phosphatidylinositol-4-phosphate 5-kinase, type 1 gamma)
- Jak1 (Janus kinase 1)
- Sos1 (SOS Ras/Rac guanine nucleotide exchange factor 1)
- Meis1 (Meis homeobox 1)
- Gt(ROSA)26Sor (gene trap ROSA 26, Philippe Soriano)
- Stim1 (stromal interaction molecule 1)
- Npm1 (nucleophosmin 1)
- Slc4a4 (solute carrier family 4 (anion exchanger), member 4)
- Foxp3 (forkhead box P3)
- Arhgap21 (Rho GTPase activating protein 21)
- Ncor2 (nuclear receptor co-repressor 2)
- Nbeal2 (neurobeachin-like 2)
- Sh2b3 (SH2B adaptor protein 3)
- Dcc (DCC netrin 1 receptor)
- Rgs18 (regulator of G-protein signaling 18)
- Gfi1b (growth factor independent 1B)
- Tmigd3 (transmembrane and immunoglobulin domain containing 3)
- Osmr (oncostatin M receptor)
- Ep300 (E1A binding protein p300)
- Jak2 (Janus kinase 2)
- Runx1 (runt related transcription factor 1)
- Dhfr (dihydrofolate reductase)
- Vasp (vasodilator-stimulated phosphoprotein)
- Fubp1 (far upstream element (FUSE) binding protein 1)
- Wdr1 (WD repeat domain 1)
- Bmal1 (basic helix-loop-helix ARNT like 1)
- Was (Wiskott-Aldrich syndrome)
- Samd9l (sterile alpha motif domain containing 9-like)
- Tcirg1 (T cell, immune regulator 1, ATPase, H+ transporting, lysosomal V0 protein A3)
- Myb (Myb proto-oncogene, transcription factor)
- Sirpa (signal-regulatory protein alpha)
- Mpl (Mpl proto-oncogene, thrombopoietin receptor)
- Flt3 (FMS-like tyrosine kinase 3)
- Mafg (Maf bZIP transcription factor G)
- Zfp385a (zinc finger protein 385A)
- Cdk6 (cyclin dependent kinase 6)
- Rabggta (Rab geranylgeranyl transferase, a subunit)
- Pros1 (protein S (alpha))
- Bub1b (BUB1B, mitotic checkpoint serine/threonine kinase)
- Ociad1 (OCIA domain containing 1)
- Ikbkg (inhibitor of kappaB kinase gamma)
- Plek2 (pleckstrin 2)
- Urah (urate (5-hydroxyiso-) hydrolase)
- Inca1 (inhibitor of CDK, cyclin A1 interacting protein 1)
- Nfe2 (nuclear factor, erythroid derived 2)
- Thpo (thrombopoietin)
- Irf8 (interferon regulatory factor 8)
- Zfpm1 (zinc finger protein, multitype 1)
- Ranbp10 (RAN binding protein 10)
- Smap1 (small ArfGAP 1)
- Rb1 (RB transcriptional corepressor 1)
- Ifng (interferon gamma)
- Hprt1 (hypoxanthine phosphoribosyltransferase 1)
- Chd2 (chromodomain helicase DNA binding protein 2)
- Ano6 (anoctamin 6)
- Bloc1s2 (biogenesis of lysosomal organelles complex-1, subunit 2)
- Vhl (von Hippel-Lindau tumor suppressor)
- Dido1 (death inducer-obliterator 1)
- Bcl2l1 (BCL2-like 1)
- Cbfb (core binding factor beta)
- Rasa3 (RAS p21 protein activator 3)
- Il2rg (interleukin 2 receptor, gamma chain)
- Rbm38 (RNA binding motif protein 38)
- Kit (Kit proto-oncogene receptor tyrosine kinase)
- Il6st (interleukin 6 signal transducer)
- Med1 (mediator complex subunit 1)
- Ttc7 (tetratricopeptide repeat domain 7)
- Kras (Kras proto-oncogene, GTPase)
- Ang (angiogenin, ribonuclease, RNase A family, 5)
- Tuba4a (tubulin, alpha 4A)
- Angptl7 (angiopoietin-like 7)
- Mpig6b (megakaryocyte and platelet inhibitory receptor G6b)
- Pdia6 (protein disulfide isomerase associated 6)

Phenotype: abnormal bone marrow hematopoietic cell morphology
any structural anomaly of hematopoietic cells that are resident in the bone marrow, including hematopoietic stem cells (lymphoid stem cells and myeloid stem cells) and the precursor cells for thrombocytes, erythrocytes, basophils, neutrophils, eosinophils, monocytes and lymphocytes
Identifier: MP:0013660
Synonyms: abnormal bone marrow haematopoietic cell morphology
Parent terms: is a abnormal bone marrow cell morphology/development; is a abnormal hematopoietic cell morphology
Child terms with annotated genes: abnormal megakaryocyte morphology (84); abnormal granulocyte monocyte progenitor cell morphology (13)
